positive regulation of protein folding
Bos taurus, Gene Ontology annotations

Any process that activates or increases the frequency, rate or extent of protein folding.

Identifier: GO:1903334
Synonyms: up regulation of protein folding; up-regulation of protein folding; upregulation of protein folding
Parent terms: is a positive regulation of cellular process; is a regulation of protein folding
Regulates: positively regulates protein folding
Child terms with annotated genes: positive regulation of protein refolding (1)
Aspect: biological process
Evidence codes: IEA electronic annotation

Genes annotated directly (2):
- DNAJB1 (DnaJ heat shock protein family (Hsp40) member B1): involved in, IEA
- GRN (granulin precursor): involved in, IEA

Further genes annotated to more specific terms (1):
NAA10
